# EPHA1-AS1

Organism: Homo sapiens
Source: Enrichr library lncHUB lncRNA Co-Expression
Set type: genes whose expression correlates most with the named gene across public RNA-seq samples
Resource: https://amp.pharm.mssm.edu/lnchub/

Genes (100):
ADGRE2, AGO4, ANKRD44, APAF1, ARL17A, ARL17B, ARRDC5, ATAD5, ATG16L2, ATP8B4, ATXN7L1, BIN2, BTBD18, C11orf21, C16orf54, CARD8, CCDC200, CD300LB, CD33, CLEC12A, CLEC12B, CNTRL, CRLF3, DOCK2, DOCK8,
DPEP2, EBLN2, EVI2B, FGR, FLT3, GAB3, GAPT, GOLGA8H, GOLGA8K, GPR141, HACD4, HELB, HSH2D, IKZF1, IL17RA, INPP5D, IRAK3, LAIR1, LILRA1, LRRC37A, MACROH2A1, MEFV, MIS18BP1, MNDA, MPHOSPH9,
MS4A4E, MYO1F, NAIP, NCKAP1L, NFE2, NLRP12, NLRP3, NPIPB8, NPIPB9, NUTM2G, P2RX1, PADI4, PARVG, PEAK3, PIK3CG, PLCB2, PLEK, PRAM1, RAB37, RASGRP2, RASGRP4, RGS18, RNASE2, RPA4, RSKR,
S100Z, SIRPB2, SIRPD, SLC26A8, SPDYE1, SPDYE16, SPDYE2, SPDYE21, SPDYE2B, SPDYE5, SPDYE6, SPDYE8, SPDYE9, SPN, SRGN, TAS2R41, TAS2R60, TASL, TET2, TMEM71, TSPAN32, TSSK4, USP15, WDFY2, ZNF169
